Disease: ectodermal dysplasia 11B
Species: Homo sapiens
Database: Alliance of Genome Resources disease annotations
Description: A hypohidrotic ectodermal dysplasia that has material basis in homozygous or compound heterozygous mutation in the EDARADD gene on chromosome 1q42-q43.
Identifier: DOID:0111654
Synonyms: ECTD11B; ectodermal dysplasia 11B, hypohidrotic/hair/tooth type, autosomal recessive
Parent terms: is a autosomal recessive disease; is a hypohidrotic ectodermal dysplasia
Evidence codes: IAGP association of genotype and phenotype

Associated genes (1):
- EDARADD (EDAR associated via death domain): implicated, IAGP
